neurodevelopmental disorder with cerebellar atrophy and motor dysfunction
Danio rerio, Alliance of Genome Resources disease annotations

An autosomal recessive intellectual developmental disorder characterized by cerebellar atrophy and global developmental delay with cognitive impairment, speech delay, and prominent motor abnormalities including axial hypotonia, gait ataxia, and appendicular spasticity that has material basis in homozygous or compound heterozygous mutation in the GEMIN5 gene on chromosome 5q33.2.

Identifier: DOID:0070443
Synonyms: GEMIN5-RELATED NEURODEVELOPMENTAL DISORDER; NEDCAM
Parent terms: is a autosomal recessive intellectual developmental disorder; is a primary cerebellar degeneration
Evidence codes: IEA electronic annotation

Associated genes (1):
- gemin5 (gem nuclear organelle associated protein 5): implicated via orthology, IEA based on GEMIN5 (Hsa)
